Curated Gene Ontology annotations of one organism
Evidence codes: EXP inferred from experiment; IDA direct assay; IEP expression pattern; IMP mutant phenotype; IPI physical interaction; ISS sequence or structural similarity; NAS non-traceable author statement

(S)-citramalyl-CoA lyase activity (molecular function, GO:0047777)
- mcl1 (L-malyl-CoA/beta-methylmalyl-CoA lyase): enables, IDA PMID:24206647

15-cis-phytoene synthase activity (molecular function, GO:0046905)
- crtB (Phytoene synthase): enables, ISS

4 iron, 4 sulfur cluster binding (molecular function, GO:0051539)
- RSP_1777 (Electron transfer flavoprotein-ubiquinone oxidoreductase): enables, IDA PMID:18069858; enables, IDA PMID:18037314; enables, IDA PMID:18672901
- hemZ (Oxygen-independent coproporphyrinogen III oxidase): enables, ISS

4-hydroxyproline epimerase activity (molecular function, GO:0047580)
- RHOS4_35540 (4-hydroxyproline 2-epimerase): enables, EXP PMID:24980702

DNA-binding transcription repressor activity (molecular function, GO:0001217)
- lexA (LexA repressor): enables, IPI with RefSeq:NC_009049.1 PMID:11917014; enables, IMP PMID:10954081

L-erythro-3-methylmalyl-CoA lyase activity (molecular function, GO:0043959)
- mcl1: enables, EXP PMID:20047909

catalytic activity (molecular function, GO:0003824)
- RSP_1777: enables, IDA PMID:18672901

coproporphyrinogen dehydrogenase activity (molecular function, GO:0051989)
- hemZ: enables, IMP PMID:7592416; enables, ISS

crotonyl-CoA reductase activity (molecular function, GO:0043880)
- ccr (Crotonyl-CoA carboxylase/reductase): enables, EXP PMID:17548827

dimethylpropiothetin dethiomethylase activity (molecular function, GO:0047869)
- dddL (Putative dimethylsulfoniopropionate lyase DddL): enables, NAS PMID:21249136

electron transfer activity (molecular function, GO:0009055)
- RSP_1777: enables, IDA PMID:18672901

flavin adenine dinucleotide binding (molecular function, GO:0050660)
- RSP_1777: enables, IDA PMID:18069858; enables, IDA PMID:18672901

geranylgeranyl diphosphate synthase activity (molecular function, GO:0004311)
- crtE (Geranylgeranyl diphosphate synthase): enables, ISS

glycerol kinase activity (molecular function, GO:0004370)
- glpK (Glycerol kinase): enables, ISS

homoserine O-acetyltransferase activity (molecular function, GO:0004414)
- metAA (Homoserine O-acetyltransferase): enables, EXP PMID:28581482

hydro-lyase activity (molecular function, GO:0016836)
- crtC (Acyclic carotenoid 1,2-hydratase): enables, ISS

identical protein binding (molecular function, GO:0042802)
- hutH (Tyrosine ammonia-lyase): enables, IPI with UniProtKB:Q3IWB0 PMID:17185228
- cbbX (AAA+ ATPase domain-containing protein): enables, IPI with UniProtKB:Q3IYC4 PMID:22048315
- ppsR (PAS domain-containing protein): enables, IPI with UniProtKB:Q3J179 PMID:23728293

malyl-CoA lyase activity (molecular function, GO:0050083)
- mcl1: enables, IDA PMID:20047909

metal ion binding (molecular function, GO:0046872)
- mcl1: enables, IDA PMID:24206647
- takP (Alpha-keto acid-binding periplasmic protein TakP): enables, IDA PMID:17362499

methylmalonyl-CoA epimerase activity (molecular function, GO:0004493)
- epi (Ethylmalonyl-CoA/methylmalonyl-CoA epimerase): enables, EXP PMID:18819910

methylmalonyl-CoA mutase activity (molecular function, GO:0004494)
- mcm (Methylmalonyl-CoA mutase): enables, EXP PMID:18819910

nitrate reductase (cytochrome) activity (molecular function, GO:0050140)
- napA (Periplasmic nitrate reductase): enables, EXP PMID:14528294

organic acid binding (molecular function, GO:0043177)
- takP: enables, IDA PMID:17362499

oxidoreductase activity (molecular function, GO:0016491)
- RSP_1777: enables, IDA PMID:18069858; enables, IDA PMID:18672901

oxo-acid-lyase activity (molecular function, GO:0016833)
- mch (Mesaconyl-CoA hydratase): enables, IDA PMID:18065535

phosphoric diester hydrolase activity (molecular function, GO:0008081)
- RSP_3690 (Resiniferatoxin-binding, phosphotriesterase-related protein): enables, IDA PMID:24832101

propionyl-CoA carboxylase activity (molecular function, GO:0004658)
- pccB (Propionyl-CoA carboxylase beta chain): enables, EXP PMID:26170412

protein binding (molecular function, GO:0005515)
- ppsR: enables, IPI with UniProtKB:Q3J677 PMID:23728293
- RSP_0332 (Cyclic di-GMP-binding protein): enables, IPI with UniProtKB:Q3J125 PMID:23222542; enables, IPI with UniProtKB:Q3J125 PMID:24704788; enables, IPI with UniProtKB:Q3J125 PMID:26958837
- appA (BLUF domain-containing protein): enables, IPI with UniProtKB:Q3J179 PMID:23728293
- RSP_0333 (Cellulose synthase catalytic subunit [UDP-forming]): enables, IPI with UniProtKB:Q3J126 PMID:23222542; enables, IPI with UniProtKB:Q3J126 PMID:24704788; enables, IPI with UniProtKB:Q3J126 PMID:26958837

protein homodimerization activity (molecular function, GO:0042803)
- takP: enables, IDA PMID:17362499

spheroidene monooxygenase activity (molecular function, GO:0043823)
- crtA (Spheroidene monooxygenase): enables, ISS

transcription cis-regulatory region binding (molecular function, GO:0000976)
- lexA: enables, IPI with RefSeq:NC_009049.1 PMID:11917014; enables, IMP PMID:10954081

tyrosine ammonia-lyase activity (molecular function, GO:0052883)
- hutH: enables, IDA PMID:17185228

L-tyrosine catabolic process (biological process, GO:0006572)
- hutH: involved in, IDA PMID:17185228

acetate catabolic process (biological process, GO:0045733)
- mch: involved in, IDA PMID:18065535

bacteriochlorophyll biosynthetic process (biological process, GO:0030494)
- RSP_3070 (Divinyl chlorophyllide a 8-vinyl-reductase, chloroplastic): involved in, IMP PMID:23252506

carboxylic acid transport (biological process, GO:0046942)
- takP: involved in, IDA PMID:17362499

carotenoid biosynthetic process (biological process, GO:0016117)
- crtB: involved in, ISS

carotenoid metabolic process (biological process, GO:0016116)
- crtC: involved in, ISS

electron transport chain (biological process, GO:0022900)
- RSP_1777: involved in, IDA PMID:18672901

geranylgeranyl diphosphate biosynthetic process (biological process, GO:0033386)
- crtE: involved in, ISS

glycerol metabolic process (biological process, GO:0006071)
- glpK: involved in, ISS

methanol metabolic process (biological process, GO:0015945)
- adhI (Alcohol dehydrogenase class-3): involved in, IMP PMID:9425073

negative regulation of DNA-templated transcription (biological process, GO:0045892)
- lexA: involved in, IEP PMID:11917014

phenylpropanoid biosynthetic process (biological process, GO:0009699)
- hutH: involved in, IDA PMID:17185228

porphyrin-containing compound biosynthetic process (biological process, GO:0006779)
- hemZ: involved in, IMP PMID:7592416

protein homotetramerization (biological process, GO:0051289)
- hutH: involved in, IDA PMID:17185228

spheroidene biosynthetic process (biological process, GO:1901180)
- crtC: involved in, ISS

bacterial-type flagellum basal body (cellular component, GO:0009425)
- flgB (Flagellar basal body rod protein FlgB): located in, ISS

cytoplasm (cellular component, GO:0005737)
- hemZ: located in, ISS

periplasmic space (cellular component, GO:0042597)
- takP: located in, ISS

plasma membrane (cellular component, GO:0005886)
- ccoP (Cbb3-type cytochrome c oxidase subunit CcoP): located in, EXP PMID:9711295
- RHOS4_28450 (Protoporphyrinogen IX oxidase): located in, ISS

protein-DNA complex (cellular component, GO:0032993)
- lexA: part of, IPI with RefSeq:NC_009049.1 PMID:11917014; part of, IMP PMID:10954081

tripartite ATP-independent periplasmic transporter complex (cellular component, GO:0031317)
- takP: part of, IDA PMID:17362499

Organism: Cereibacter sphaeroides 2.4.1
